# MPZL3

Organism: Homo sapiens
Source: miEAA, miRTarBase mature

microRNAs (28):
hsa-miR-1228-3p hsa-miR-1827 hsa-miR-1910-3p hsa-miR-2467-3p hsa-miR-3612 hsa-miR-377-5p hsa-miR-4257 hsa-miR-4436b-5p hsa-miR-449b-3p hsa-miR-455-3p hsa-miR-4695-5p hsa-miR-4729 hsa-miR-4786-3p hsa-miR-4793-3p hsa-miR-508-5p hsa-miR-5696 hsa-miR-579-3p hsa-miR-6086 hsa-miR-6499-3p hsa-miR-650 hsa-miR-6511a-5p hsa-miR-6516-5p hsa-miR-664b-3p hsa-miR-665 hsa-miR-671-5p
hsa-miR-6807-5p hsa-miR-766-3p hsa-miR-7703
